# phosphate ion uniporter activity

Organism: Xenopus laevis
Source: Gene Ontology annotations
Aspect: molecular function
Evidence codes: ISS sequence or structural similarity

Catalysis of the active transport of a phosphate ion across a membrane by a mechanism involving conformational change, where energy for active transport is derived from membrane potential if the solute is charged.

Genes annotated directly (1):
- slc17a7.S (solute carrier family 17 (vesicular glutamate transporter), member 7 S homeolog): enables, ISS

Identifier: GO:0140787
Parent terms: is a phosphate transmembrane transporter activity; is a membrane potential driven uniporter activity
